Organism: Homo sapiens
Source: Enrichr library Rare Diseases GeneRIF Gene Lists
Set type: genes associated with a disease
Resource: https://www.ncbi.nlm.nih.gov/gene/about-generif

Genes (15):
- ADAMTS1 (ADAM metallopeptidase with thrombospondin type 1 motif 1)
- ALPL (alkaline phosphatase, biomineralization associated)
- ARHGAP21 (Rho GTPase activating protein 21)
- COL2A1 (collagen type II alpha 1 chain)
- CXCL8 (C-X-C motif chemokine ligand 8)
- EPB41 (erythrocyte membrane protein band 4.1)
- FGF23 (fibroblast growth factor 23)
- GHR (growth hormone receptor)
- HSPG2 (heparan sulfate proteoglycan 2)
- IGF1 (insulin like growth factor 1)
- LTBP2 (latent transforming growth factor beta binding protein 2)
- MATN1 (matrilin 1)
- MSTN (myostatin)
- MYO1H (myosin IH)
- TGFB3 (transforming growth factor beta 3)

Gene set: Prognathism mandibular
